Organism: Homo sapiens
Source: Probes & Drugs

Targets (5):
- FLT3 (fms related receptor tyrosine kinase 3): inhibitor; biochemical pActivity 5.99
- GSK3A (glycogen synthase kinase 3 alpha): inhibitor; biochemical pActivity 6.13
- CDC42 (cell division cycle 42): inhibitor; biochemical pActivity 5.73
- GSK3B (glycogen synthase kinase 3 beta): biochemical pActivity 6.54
- LIMK2 (LIM domain kinase 2): inhibitor; biochemical pActivity 5.94

Compound: SB-548492
